Tapered toe
Homo sapiens, Human Phenotype Ontology gene annotations

The gradual reduction in girth of the toe from proximal to distal.

Identifier: HP:0011309
Synonyms: Tapering toes
Parent terms: is a Abnormal toe morphology

Genes with this phenotype in their diseases (4):
- FIG4 (FIG4 phosphoinositide 5-phosphatase): Yunis-Varon syndrome (OMIM:216340, 2/2)
- SCN4A (sodium voltage-gated channel alpha subunit 4): congenital myopathy 22B (OMIM:620369, 1/10)
- CPT2 (carnitine palmitoyltransferase 2): carnitine palmitoyl transferase II deficiency, neonatal form (OMIM:608836)
- ODC1 (ornithine decarboxylase 1): Global developmental delay-alopecia-macrocephaly-facial dysmorphism-structural brain anomalies syndrome (ORPHA:544488, occasional)
